Organism: Homo sapiens
Source: Enrichr library DisGeNET
Set type: genes associated with a disease
Resource: https://www.disgenet.org

Genes (57):
- UNC13D (unc-13 homolog D)
- NPC1 (NPC intracellular cholesterol transporter 1)
- GPR35 (G protein-coupled receptor 35)
- STXBP2 (syntaxin binding protein 2)
- CHIT1 (chitinase 1)
- PSAP (prosaposin)
- RUNX1 (RUNX family transcription factor 1)
- COG4 (component of oligomeric golgi complex 4)
- RHOJ (ras homolog family member J)
- STOM (stomatin)
- TREX1 (three prime repair exonuclease 1)
- MECOM (MDS1 and EVI1 complex locus)
- ABCA1 (ATP binding cassette subfamily A member 1)
- STAT1 (signal transducer and activator of transcription 1)
- IDUA (alpha-L-iduronidase)
- LIPA (lipase A, lysosomal acid type)
- TNFSF11 (TNF superfamily member 11)
- CCR7 (C-C motif chemokine receptor 7)
- RNASEH2A (ribonuclease H2 subunit A)
- S100B (S100 calcium binding protein B)
- GPIHBP1 (glycosylphosphatidylinositol anchored high density lipoprotein binding protein 1)
- CAV1 (caveolin 1)
- TIMP1 (TIMP metallopeptidase inhibitor 1)
- SLC29A3 (solute carrier family 29 member 3)
- GBE1 (1,4-alpha-glucan branching enzyme 1)
- MMP2 (matrix metallopeptidase 2)
- GLRX5 (glutaredoxin 5)
- TIMP2 (TIMP metallopeptidase inhibitor 2)
- COG2 (component of oligomeric golgi complex 2)
- CLCN7 (Cl-/H+ antiporter 7)
- MST1 (macrophage stimulating 1)
- SLC3A2 (solute carrier family 3 member 2)
- CSF3R (colony stimulating factor 3 receptor)
- NAGLU (N-acetyl-alpha-glucosaminidase)
- GBA1 (glucosylceramidase beta 1)
- ALG9 (ALG9 alpha-1,2-mannosyltransferase)
- CDKN2A (cyclin dependent kinase inhibitor 2A)
- S100A1 (S100 calcium binding protein A1)
- LMF1 (lipase maturation factor 1)
- LPL (lipoprotein lipase)
- RNASEH2C (ribonuclease H2 subunit C)
- SLC4A1 (solute carrier family 4 member 1 (Diego blood group))
- HEXB (hexosaminidase subunit beta)
- PEX2 (peroxisomal biogenesis factor 2)
- IL2RA (interleukin 2 receptor subunit alpha)
- CDK2 (cyclin dependent kinase 2)
- CA2 (carbonic anhydrase 2)
- FAS (Fas cell surface death receptor)
- GNE (glucosamine (UDP-N-acetyl)-2-epimerase/N-acetylmannosamine kinase)
- MS4A1 (membrane spanning 4-domains A1)
- TALDO1 (transaldolase 1)
- FERMT3 (FERM domain containing kindlin 3)
- LBR (lamin B receptor)
- STAP2 (signal transducing adaptor family member 2)
- TNFRSF13B (TNF receptor superfamily member 13B)
- TCF4 (transcription factor 4)
- KRT20 (keratin 20)

Gene set: Hepatosplenomegaly
